hereditary spastic paraplegia 84
Homo sapiens, Rat Genome Database disease ontology annotations

A hereditary spastic paraplegia characterized by onset in the first 2 decades of life of slowly progressive walking difficulties due to lower limb weakness, stiffness, and spasticity that has material basis in homozygous or compound heterozygous mutation in the PI4KA gene on chromosome 22q11.21.

Identifier: DOID:0112347
Synonyms: spastic paraplegia 84 autosomal recessive; SPG84
Parent terms: is a autosomal recessive disease; is a hereditary spastic paraplegia
Evidence codes: IAGP association of genotype and phenotype

Genes annotated directly (1):
- PI4KA (phosphatidylinositol 4-kinase alpha): IAGP from OMIM; IAGP from ClinVar PMID:25741868
